Organism: Mus musculus
Source: Alliance of Genome Resources curated wild-type expression
Aspect: anatomical structure

Genes expressed here (20):
- Adam11 (a disintegrin and metallopeptidase domain 11): (TS28, RNA in situ) PMID:12088751
- Ankfn1 (ankyrin-repeat and fibronectin type III domain containing 1): (TS28, knock-in reporter)
- Atrnl1 (attractin like 1): (TS28, RNA in situ) PMID:14531729
- Bsg (basigin): (TS28, RNA in situ) PMID:9572580
- Crh (corticotropin releasing hormone): (TS28, RNA in situ) PMID:8543156
- Cygb (cytoglobin): (TS28, RNA in situ) PMID:16899760
- Dmrta2 (doublesex and mab-3 related transcription factor like family A2): (TS28, RNA in situ) PMID:41630050
- Epha5 (Eph receptor A5): (TS28, knock-in reporter) PMID:19326470; (TS27, knock-in reporter) PMID:19326470
- Gad1 (glutamate decarboxylase 1): (TS28, knock-in reporter) PMID:30541071
- Hcrt (hypocretin): (TS28, immunohistochemistry) PMID:35905718
- Kirrel3 (kirre like nephrin family adhesion molecule 3): (TS28, RNA in situ) PMID:15908127
- Lmo4 (LIM domain only 4): (TS28, RNA in situ) PMID:10512198
- Mc3r (melanocortin 3 receptor): (TS28, knock-in reporter) PMID:30541071
- Nos1 (nitric oxide synthase 1, neuronal): (TS27, immunohistochemistry) PMID:22262671
- Pmch (pro-melanin-concentrating hormone): (TS28, immunohistochemistry) PMID:35905718
- Slc12a8 (solute carrier family 12 (potassium/chloride transporters), member 8): (TS28, knock-in reporter) PMID:35905718; (TS28, RNA in situ) PMID:35905718
- Slc17a5 (solute carrier family 17 (anion/sugar transporter), member 5): (TS28, immunohistochemistry) PMID:16023578
- Slc17a6 (solute carrier family 17 (sodium-dependent inorganic phosphate cotransporter), member 6): (TS28, RNA in situ) PMID:35905718
- Slc32a1 (solute carrier family 32 (GABA vesicular transporter), member 1): (TS28, RNA in situ) PMID:35905718
- Trh (thyrotropin releasing hormone): (TS28, RNA in situ) PMID:8543156

Structure: lateral hypothalamic area
Identifier: EMAPA:35480
Parent terms: part of hypothalamus lateral zone
